# Human adenovirus 43 DNA binding protein (gene: E2A)

Organism: Homo sapiens
Source: Enrichr library Virus-Host PPI P-HIPSTer 2020
Set type: human proteins that interact, or are predicted to interact, with a virus or viral protein
Resource: http://phipster.org/

Genes (28):
- STAT1 (signal transducer and activator of transcription 1)
- SFN (stratifin)
- YWHAQ (tyrosine 3-monooxygenase/tryptophan 5-monooxygenase activation protein theta)
- APP (amyloid beta precursor protein)
- YWHAZ (tyrosine 3-monooxygenase/tryptophan 5-monooxygenase activation protein zeta)
- TCERG1 (transcription elongation regulator 1)
- H2AC4 (H2A clustered histone 4)
- H2AC7 (H2A clustered histone 7)
- EP300 (EP300 lysine acetyltransferase)
- SRC (SRC proto-oncogene, non-receptor tyrosine kinase)
- HLA-C (major histocompatibility complex, class I, C)
- PRPF40A (pre-mRNA processing factor 40A)
- FN1 (fibronectin 1)
- BAG3 (BAG cochaperone 3)
- CHERP (calcium homeostasis endoplasmic reticulum protein)
- GRB2 (growth factor receptor bound protein 2)
- YWHAE (tyrosine 3-monooxygenase/tryptophan 5-monooxygenase activation protein epsilon)
- CTNNB1 (catenin beta 1)
- UBD (ubiquitin like modifier D)
- YWHAG (tyrosine 3-monooxygenase/tryptophan 5-monooxygenase activation protein gamma)
- TRIM28 (tripartite motif containing 28)
- H4C1 (H4 clustered histone 1)
- YWHAB (tyrosine 3-monooxygenase/tryptophan 5-monooxygenase activation protein beta)
- NPM1 (nucleophosmin 1)
- CDK2 (cyclin dependent kinase 2)
- YWHAH (tyrosine 3-monooxygenase/tryptophan 5-monooxygenase activation protein eta)
- H2BC21 (H2B clustered histone 21)
- UBC (ubiquitin C)
